Organism: Mus musculus
Source: Alliance of Genome Resources disease annotations
Evidence codes: IEA electronic annotation

Associated genes (1):
- Cat (catalase): marker via orthology, IEA based on CAT (Hsa)

Further genes annotated to more specific terms (23):
Edaradd, Ntrk1, Kdf1, Psen1, Eda, Krt14, Ikbkg, Cd163, Crlf1, Clcf1, Itpr2, Ca12, Edar, Nfkbia, Lcn2, Cldn10, Traf6, Psenen, Tnf, Klhl7, Ncstn, Cst6, Lef1

Disease: sweat gland disease
A skin disease located in the sweat glands.
Identifier: DOID:1383
Synonyms: sweat gland diseases
Parent terms: is a skin disease
Child terms with annotated genes: hypohidrosis (12); hidradenitis (6); Hyperhidrosis (5)
